Wnt signaling pathway, calcium modulating pathway
Danio rerio, Gene Ontology annotations

A type of non-canonical Wnt signaling in which Wnt binding to its receptor on the surface of a target cell leads to an increase in intracellular calcium and activation of protein kinase C (PKC).

Identifier: GO:0007223
Synonyms: Wnt receptor signaling pathway, calcium modulating pathway; Wnt-activated signaling pathway, calcium modulating pathway
Parent terms: is a non-canonical Wnt signaling pathway
Aspect: biological process
Evidence codes: IDA direct assay; IGI genetic interaction; IMP mutant phenotype

Genes annotated directly (4):
- ryk (receptor like tyrosine kinase): acts upstream of or within, IMP PMID:20660632
- plcd4a (phospholipase C, delta 4a): acts upstream of or within, IGI with sec14l8 PMID:28463110
- sec14l8 (SEC14-like lipid binding 8): acts upstream of or within, IGI with plcd4a PMID:28463110; IMP PMID:28463110
- wnt5b (wingless-type MMTV integration site family, member 5b): acts upstream of or within, IGI with ZFIN:ZDB-MRPHLNO-051207-1, ZFIN:ZDB-MRPHLNO-051207-2, ZFIN:ZDB-MRPHLNO-051207-3 PMID:16246260; IDA PMID:20660632
